# ZEARALENONE

Organism: Homo sapiens
Source: DGIdb

Targets (13):
- NR3C1 (nuclear receptor subfamily 3 group C member 1): DTC
- CYP3A4 (cytochrome P450 family 3 subfamily A member 4): DTC
- HSP90AA1 (heat shock protein 90 alpha family class A member 1): DTC
- ALDH1A1 (aldehyde dehydrogenase 1 family member A1): DTC
- HPGD (15-hydroxyprostaglandin dehydrogenase): DTC
- HSPB1 (heat shock protein family B (small) member 1): DTC
- AR (androgen receptor): DTC
- NR1H4 (nuclear receptor subfamily 1 group H member 4): DTC
- PTK2B (protein tyrosine kinase 2 beta): DTC
- ESR1 (estrogen receptor 1): DTC
- HSP90AB1 (heat shock protein 90 alpha family class B member 1): DTC
- RORC (RAR related orphan receptor C): DTC
- ATAD5 (ATPase family AAA domain containing 5): DTC
